Organism: Canis lupus familiaris
Source: Gene Ontology annotations
Aspect: cellular component
Evidence codes: IBA biological aspect of ancestor; IEA electronic annotation

Genes annotated directly (2):
- A0A8I3PPJ5: part of, IBA; IEA
- KAT7 (lysine acetyltransferase 7): part of, IEA

GO term: histone H3-K14 acetyltransferase complex
A protein complex that can catalyze the acetylation of lysine at position 14 in histone H3.
Identifier: GO:0036409
Synonyms: H3-K14 histone acetyltransferase complex; histone acetyltransferase complex (H3-K14 specific); histone H3 Lys 14 (H3K14) acetyltransferase complex; histone H3K14 acetyltransferase complex
Parent terms: is a H3 histone acetyltransferase complex; is a nuclear protein-containing complex
